Organism: Danio rerio
Source: FishEnrichr library Phenotype GeneRIF Predicted zscore
Set type: genes predicted for the term from their co-expression with genes already linked to it

Genes (105):
- alcama (activated leukocyte cell adhesion molecule a)
- anxa3a (annexin A3a)
- arxa (aristaless related homeobox a)
- ascl1a (achaete-scute family bHLH transcription factor 1a)
- ascl1b (achaete-scute family bHLH transcription factor 1b)
- bhlhe22 (basic helix-loop-helix family, member e22)
- boc (BOC cell adhesion associated, oncogene regulated)
- calb2b (calbindin 2b)
- cav3 (caveolin 3)
- ccndx (cyclin Dx)
- cdh2 (cadherin 2, type 1, N-cadherin (neuronal))
- cdkn1ca (cyclin dependent kinase inhibitor 1Ca)
- cdon (cell adhesion associated, oncogene regulated)
- cemip2 (cell migration inducing hyaluronidase 2)
- chrnd (cholinergic receptor nicotinic delta subunit)
- col18a1a (collagen type XVIII alpha 1 chain a)
- col4a5 (collagen type IV alpha 5 chain)
- col4a6 (collagen, type IV, alpha 6)
- cxcl12b (C-X-C motif chemokine ligand 12b)
- cyp26c1 (cytochrome P450 family 26 subfamily C member 1)
- dbx1b (developing brain homeobox 1b)
- dla (deltaA)
- dld (deltaD)
- egfl6 (EGF like domain multiple 6)
- eif1axb (eukaryotic translation initiation factor 1A X-linked b)
- epha4a (eph receptor A4a)
- evx2 (even-skipped homeobox 2)
- ewsr1a (EWS RNA binding protein 1a)
- fabp1b.1 (fatty acid binding protein 1b, tandem duplicate 1)
- fezf2 (FEZ family zinc finger 2)
- fgfr2 (fibroblast growth factor receptor 2)
- foxe3 (forkhead box E3)
- gamt (guanidinoacetate N-methyltransferase)
- gatm (glycine amidinotransferase (L-arginine:glycine amidinotransferase))
- gbx2 (gastrulation brain homeobox 2)
- gli2a (GLI family zinc finger 2a)
- greb1 (growth regulating estrogen receptor binding 1)
- grifin (galectin-related inter-fiber protein)
- her12 (hairy-related 12)
- her2 (hairy-related 2)
- her8a (hairy-related 8a)
- hmx1 (H6 family homeobox 1)
- hoxb8a (homeobox B8a)
- hoxd4a (homeobox D4a)
- igf2bp1 (insulin like growth factor 2 mRNA binding protein 1)
- irx4a (iroquois homeobox 4a)
- isl2a (ISL LIM homeobox 2a)
- jam3b (junctional adhesion molecule 3b)
- lfng (LFNG O-fucosylpeptide 3-beta-N-acetylglucosaminyltransferase)
- lmx1ba (LIM homeobox transcription factor 1, beta a)
- mdka (midkine a)
- meis1b (Meis homeobox 1 b)
- meis3 (myeloid ecotropic viral integration site 3)
- meox1 (mesenchyme homeobox 1)
- mylpfa (myosin light chain, phosphorylatable, fast skeletal muscle a)
- naca (nascent polypeptide associated complex subunit alpha)
- neurog1 (neurogenin 1)
- nkx2.7 (NK2 transcription factor related 7)
- nkx6-1 (NK6 homeobox 1)
- nkx6-2 (NK6 homeobox 2)
- notch3 (notch receptor 3)
- nr2e1 (nuclear receptor subfamily 2, group E, member 1)
- nr2f1a (nuclear receptor subfamily 2, group F, member 1a)
- olig4 (oligodendrocyte transcription factor 4)
- otpa (orthopedia homeobox a)
- otpb (orthopedia homeobox b)
- otx2b (orthodenticle homeobox 2b)
- pax6a (paired box 6a)
- pax6b (paired box 6b)
- pitx3 (paired-like homeodomain 3)
- plod1a (procollagen-lysine, 2-oxoglutarate 5-dioxygenase 1a)
- pmm2 (phosphomannomutase 2)
- pou3f2b (POU class 3 homeobox 2b)
- prdm12b (PR domain containing 12b)
- ptmab (prothymosin alpha b)
- rpl22 (ribosomal protein L22)
- rpl22l1 (ribosomal protein L22-like 1)
- rpl36 (ribosomal protein L36)
- rps19 (ribosomal protein S19)
- scinla (scinderin like a)
- selenoh (selenoprotein H)
- serpinh1b (serpin peptidase inhibitor, clade H (heat shock protein 47), member 1b)
- sfrp5 (secreted frizzled-related protein 5)
- six3b (SIX homeobox 3b)
- six6b (SIX homeobox 6b)
- smad1 (SMAD family member 1)
- smo (smoothened, frizzled class receptor)
- sox11a (SRY-box transcription factor 11a)
- sox2 (SRY-box transcription factor 2)
- sox21a (SRY-box transcription factor 21a)
- stac3 (SH3 and cysteine rich domain 3)
- tbx2a (T-box transcription factor 2a)
- tfap2a (transcription factor AP-2 alpha)
- tmod4 (tropomodulin 4 (muscle))
- tmsb4x (thymosin beta 4 X-linked)
- tnni2a.4 (troponin I type 2a (skeletal, fast), tandem duplicate 4)
- tnnt2c (troponin T2c, cardiac)
- tnnt3a (troponin T type 3a (skeletal, fast))
- tox (thymocyte selection-associated high mobility group box)
- vsx1 (visual system homeobox 1 homolog, chx10-like)
- vsx2 (visual system homeobox 2)
- yap1 (Yes1 associated transcriptional regulator)
- zbtb16a (zinc finger and BTB domain containing 16a)
- zeb1b (zinc finger E-box binding homeobox 1b)
- znf503 (zinc finger protein 503)

Set: lens placode
